# ND-B17.2 (NADH dehydrogenase (ubiquinone) B17.2 subunit)

Organism: Drosophila melanogaster
Source: TFLink, small- and large-scale evidence

Targets (1):
- Dtg (Dpp target gene)
